# PUF60

Organism: Homo sapiens
Source: Harmonizome dataset Pathway Commons Protein-Protein Interactions
Set type: interacting protein
Association: protein-protein associations from low-throughput or high-throughput protein-protein interaction data
Measurement: association by data aggregation

poly-U binding splicing factor 60KDa. This gene encodes a nucleic acid-binding protein that plays a role in a variety of nuclear processes, including pre-mRNA splicing and transcriptional regulation. The encoded protein forms a complex with the far upstream DNA element (FUSE) and FUSE-binding protein at the myelocytomatosis oncogene (MYC) promoter. This complex represses MYC transcription through the core-TFIIH basal transcription factor. Alternatively spliced transcript variants encoding multiple isoforms have been observed for this gene. [provided by RefSeq, Aug 2012] (NCBI Entrez Gene Database, 22827)

Genes (1786):
A1CF, AAK1, AAMP, AARS1, ABCC1, ABCD3, ABCF1, ABCF3, ABT1, ACACA, ACAT1, ACIN1, ACLY, ACOT13, ACOT8, ACOX1, ACTA2, ACTB, ACTBL2, ACTL6A, ACTN4, ACTR1A, ACTR2, ACTR3, ADD1,
ADD3, ADGRV1, ADNP, AFDN, AFG2A, AFG2B, AGL, AGO1, AGO2, AGRN, AHCY, AHNAK, AHSA1, AIFM1, AIMP1, AIMP2, AKAP1, AKAP8, AKAP9, AKR1C1, ALB, ALDH1B1, ALDH3A2, ALDOA, ALKBH5,
ALYREF, AMPD1, ANAPC1, ANK2, ANKFY1, ANLN, ANP32A, ANP32B, ANXA1, ANXA2, ANXA7, AP1B1, AP2A1, AP2A2, AP2B1, AP2M1, AP3B1, APBB1IP, APC, API5, APOB, APOBEC3C, AQR, ARAP1, ARCN1,
ARF4, ARF5, ARF6, ARFGEF2, ARG1, ARHGEF1, ARHGEF17, ARHGEF2, ARID1A, ARL2, ARPC3, ARPC4, ASAH1, ASCC2, ASCC3, ASF1A, ASF1B, ASPH, ATAD3A, ATG16L1, ATG3, ATG4B, ATG7, ATIC, ATM,
ATP1A2, ATP2A2, ATP5F1A, ATP5F1B, ATP5F1C, ATP5F1D, ATP5PB, ATP5PD, ATP5PO, ATP6V1B2, ATP6V1G2, ATR, ATRX, ATXN2L, AUH, AURKA, AURKB, AXIN1, AZGP1, AZI2, BABAM1, BACH1, BAG2, BAG4, BAG6,
BANF1, BARD1, BAZ1A, BBS9, BCAP31, BCAS2, BCKDHA, BCL11B, BCL2L2-PABPN1, BCL7C, BCLAF1, BDH1, BLM, BMP2K, BMS1, BORCS5, BRD8, BRIX1, BROX, BTAF1, BUB1, BUB1B, BUB3, BUD23, BUD31,
BYSL, BZW1, BZW2, C18orf32, C19orf53, C1QBP, C8orf33, CACNA1A, CACYBP, CAD, CALCOCO2, CALD1, CALR, CAMK1D, CAMK2D, CAMK2G, CAMKK2, CAMSAP2, CAMSAP3, CAND1, CANX, CAP1, CAPG, CAPRIN1, CAPZA1,
CAPZB, CARM1, CAT, CAVIN1, CAVIN3, CBR3, CBS, CBX3, CCAR1, CCDC77, CCDC86, CCDC88C, CCNB1, CCNT1, CCT2, CCT3, CCT4, CCT5, CCT6A, CCT7, CCT8, CD101, CD2BP2, CDC14A, CDC16,
CDC23, CDC27, CDC42, CDC42EP1, CDC5L, CDC73, CDK1, CDK12, CDK17, CDK2, CDK3, CDK9, CDKN1A, CDKN2AIP, CDSN, CELF1, CELF2, CEP57, CFAP410, CFL1, CHCHD1, CHD1L, CHD3, CHD4, CHD7,
CHD8, CHEK1, CHERP, CHLSN, CHMP2A, CHTOP, CIRBP, CKAP4, CKAP5, CKB, CLASP2, CLIC2, CLIC5, CLNS1A, CLP1, CLTB, CLTC, CLTCL1, CMBL, CMYA5, CNBP, CNN2, CNN3, CNOT1, CNP,
COA6, COBLL1, COL17A1, COL8A1, COLGALT1, COMT, COPA, COPB1, COPB2, COPE, COPG1, COPG2, COPS3, COPS5, COPS6, CORO1B, CORO1C, COXFA4, CPNE1, CPNE3, CPSF1, CPSF2, CPSF3, CPSF4, CPSF6,
CPSF7, CPT1A, CROCC, CRYBG1, CSDE1, CSE1L, CSK, CSNK1A1, CSNK1D, CSNK1E, CSNK2A1, CSNK2B, CSTA, CSTB, CSTF1, CSTF2, CSTF3, CTCF, CTNNA1, CTNNB1, CTNND1, CTPS1, CTSA, CTTN, CUL1,
CUL3, CWF19L1, DAB2, DAP3, DARS1, DARS2, DAZAP1, DBR1, DCD, DCTN1, DCTN2, DDB1, DDOST, DDR1, DDRGK1, DDX1, DDX17, DDX18, DDX19A, DDX19B, DDX20, DDX21, DDX23, DDX24, DDX27,
DDX28, DDX39A, DDX39B, DDX3X, DDX3Y, DDX41, DDX42, DDX46, DDX47, DDX5, DDX50, DDX54, DDX55, DDX56, DDX6, DECR1, DECR2, DEPDC7, DGAT2L7P, DHCR24, DHX15, DHX16, DHX30, DHX36, DHX38,
DHX57, DHX8, DHX9, DIAPH1, DIAPH3, DIDO1, DIMT1, DIS3, DKC1, DLAT, DLD, DLST, DMAP1, DNAAF4, DNAH1, DNAJA1, DNAJB1, DNAJC10, DNAJC13, DNAJC9, DNM1L, DNM2, DOCK1, DOCK2, DOK1,
DOK7, DPF2, DPY30, DRG1, DSC1, DSG1, DSG4, DSP, DST, DTYMK, DUS3L, DUT, DYNC1H1, DYNC1I2, DYNC1LI1, DYNC1LI2, DYNLL1, DYNLL2, EBNA1BP2, ECPAS, EEA1, EED, EEF1A1, EEF1A2, EEF1B2,
EEF1D, EEF1E1, EEF1G, EEF2, EEFSEC, EFTUD2, EGFR, EHD1, EHD4, EHHADH, EIF2AK2, EIF2S1, EIF2S2, EIF2S3, EIF3A, EIF3B, EIF3C, EIF3D, EIF3E, EIF3F, EIF3G, EIF3H, EIF3I, EIF3K, EIF3L,
EIF3M, EIF4A1, EIF4A3, EIF4B, EIF4G1, EIF4G2, EIF4H, EIF5, EIF5A, EIF5B, EIF6, ELAC2, ELAVL1, EMG1, EML4, ENAH, ENKD1, ENO1, ENO2, EPB41, EPB41L1, EPB41L2, EPN1, EPPK1, EPRS1,
EPS15, EPS8L2, ERG, ERH, ERI1, ERI2, ERLIN2, ESF1, ESYT1, ESYT2, ETF1, ETV6, EWSR1, EXOC1, EXOC2, EXOC3, EXOC4, EXOC5, EXOC7, EXOSC1, EXOSC10, EXOSC2, EXOSC3, EXOSC4, EXOSC5,
EXOSC6, EXOSC9, EZR, FAF1, FAM110B, FAM120A, FANCI, FAR1, FARSB, FASN, FASTKD2, FAU, FBL, FBXO22, FBXW11, FDFT1, FEN1, FER, FERMT1, FERMT3, FGFBP1, FHL2, FHOD1, FIP1L1, FLCN,
FLG2, FLII, FLNA, FLNB, FLOT1, FLOT2, FMR1, FN1, FNIP1, FRG1, FSCN1, FTO, FTSJ3, FUBP1, FUBP3, FUS, FXR1, FXR2, FYCO1, FYTTD1, G3BP1, G3BP2, G6PD, GABARAP, GABARAPL2,
GAK, GALE, GANAB, GAPDH, GAR1, GARS1, GART, GATAD2A, GATAD2B, GCN1, GDI2, GEMIN4, GEMIN5, GFAP, GIPC1, GLA, GLRX3, GLUD1, GM2A, GMPPA, GMPS, GNA14, GNAI3, GNL2, GNL3,
GOLGA2, GOLGB1, GPATCH4, GPC4, GPC6, GPI, GPKOW, GPN1, GPRC5A, GRB7, GRIA4, GRSF1, GRWD1, GSDME, GSK3A, GSK3B, GSN, GSPT1, GSTK1, GSTO1, GSTP1, GTF2B, GTF2E1, GTF2E2, GTF2I,
GTF3C1, GTF3C2, GTF3C3, GTF3C4, GTF3C5, GTPBP1, GTPBP10, GTPBP4, GUCY2F, GUF1, GULP1, GVINP1, GYS1, H1-0, H1-1, H1-10, H1-2, H1-3, H1-4, H1-5, H2AC1, H2AC4, H2AZ2, H2BC11, H2BC12L,
H2BC13, H2BC21, H3-3A, H4C6, HACD3, HADHA, HADHB, HARS1, HARS2, HAT1, HBS1L, HDAC1, HDAC2, HDAC6, HDLBP, HEBP1, HELLS, HERC1, HEXIM1, HEXIM2, HIP1R, HIRA, HIRIP3, HKDC1, HLA-B,
HLTF, HMGA1, HMGB1, HMGB2, HMGB3, HMMR, HNF4A, HNRNPA0, HNRNPA1, HNRNPA2B1, HNRNPA3, HNRNPAB, HNRNPC, HNRNPD, HNRNPDL, HNRNPF, HNRNPH1, HNRNPH2, HNRNPH3, HNRNPK, HNRNPL, HNRNPLL, HNRNPM, HNRNPR, HNRNPU,
HNRNPUL1, HNRNPUL2, HP1BP3, HPRT1, HPSE, HRNR, HSD17B10, HSD17B4, HSDL2, HSP90AA1, HSP90AA2P, HSP90AB1, HSP90B1, HSPA12A, HSPA1B, HSPA1L, HSPA4, HSPA4L, HSPA5, HSPA6, HSPA7, HSPA8, HSPA9, HSPB1, HSPD1,
HSPE1, HSPG2, HSPH1, HTATSF1, HYOU1, IARS1, ID3, IDI1, IDS, IFI16, IGF2BP1, IGF2BP2, IGF2BP3, IGF2R, IK, IKBKE, ILF2, ILF3, ILK, IMP3, IMPDH2, INTS1, INTS12, INTS13, INTS3,
IPO4, IPO5, IPO7, IPO9, IQCB1, IQGAP1, IQGAP3, IRGQ, ITGA4, ITGA5, ITGAV, ITGB1, ITGB4, JUP, KANK2, KARS1, KBTBD6, KCNAB1, KCNAB2, KCNH2, KCTD12, KDM1A, KEAP1, KHDRBS1, KHSRP,
KIDINS220, KIF11, KIF21A, KIF27, KIF2A, KIF2C, KIF4A, KIFBP, KLB, KLHL40, KMT2D, KPNA1, KPNA2, KPNB1, KRT1, KRT10, KRT13, KRT14, KRT15, KRT16, KRT17, KRT18, KRT19, KRT2, KRT24,
KRT3, KRT31, KRT33B, KRT35, KRT4, KRT5, KRT6A, KRT6B, KRT6C, KRT7, KRT71, KRT73, KRT75, KRT76, KRT77, KRT78, KRT8, KRT80, KRT82, KRT85, KRT9, KTI12, KTN1, KYAT3, LAD1,
LAGE3, LAMA5, LAMB2, LAMTOR3, LANCL1, LARP1, LARP4, LARP4B, LARS1, LASP1, LCP1, LDHA, LDHB, LDLRAP1, LGALS1, LGALS3BP, LGMN, LIG3, LIMA1, LIMS1, LIN7A, LIN7C, LLGL1, LMNA, LONP1,
LRBA, LRPPRC, LRRC15, LRRC40, LRRC47, LRRC59, LRRFIP2, LRWD1, LSG1, LSM1, LSM12, LSM14A, LSM14B, LSM2, LSM3, LSM4, LSM6, LSM7, LUC7L, LUC7L2, LUC7L3, LYAR, LYZ, MACF1, MAD1L1,
MAGED2, MAGOH, MAGT1, MAP1A, MAP1B, MAP1LC3A, MAP1S, MAP2, MAP2K2, MAP2K3, MAP2K7, MAP3K11, MAP4, MAP4K4, MAPK14, MAPK8, MAPRE1, MARCKS, MARCKSL1, MARK1, MARK2, MARK3, MARK4, MARS1, MATR3,
MBD3, MCCC2, MCM2, MCM3, MCM5, MCM6, MDH2, MDN1, MED1, MED28, MED4, MELK, MET, METTL1, METTL13, MGME1, MICU1, MICU2, MIF, MLEC, MLH1, MLKL, MOGS, MORF4L1, MORF4L2,
MOV10, MPG, MPHOSPH10, MPO, MPP1, MPP2, MPV17, MRE11, MRM1, MRM3, MRPL11, MRPL12, MRPL13, MRPL15, MRPL18, MRPL40, MRPL41, MRPL48, MRPS11, MRPS12, MRPS14, MRPS15, MRPS17, MRPS18B, MRPS18C,
MRPS2, MRPS23, MRPS26, MRPS27, MRPS28, MRPS31, MRPS34, MRPS35, MRPS6, MRPS7, MRPS9, MRTO4, MSH2, MSH6, MSN, MTA2, MTDH, MTHFD1, MTHFD1L, MTPN, MTREX, MVP, MYBBP1A, MYH10, MYH2,
MYH9, MYL12B, MYL4, MYL6, MYO15B, NAA15, NAA38, NACA, NACC1, NAP1L1, NAP1L4, NAPA, NAPG, NARF, NARS1, NARS2, NAT10, NBN, NBR1, NCAPD2, NCAPD3, NCAPG, NCAPH, NCBP1, NCOA5,
NCOA7, NCOR1, NCOR2, NDC80, NDUFA2, NDUFA5, NDUFA9, NDUFS3, NDUFV2, NECAP2, NEDD4, NEK9, NELFB, NELFCD, NELFE, NFATC2IP, NFIC, NFKB1, NHP2, NIBAN2, NIP7, NIPBL, NIPSNAP1, NIPSNAP2, NKRF,
NME2, NMT1, NOA1, NOB1, NOC2L, NOC3L, NOC4L, NOL8, NOLC1, NOM1, NONO, NOP14, NOP16, NOP2, NOP53, NOP56, NOP58, NOP9, NPLOC4, NPM1, NQO2, NR2C2, NR2F2, NR2F6, NSF,
NSMAF, NSRP1, NSUN2, NSUN5, NUAK1, NUCLEOLIN, NUDC, NUDT1, NUDT16, NUDT16L1, NUDT21, NUF2, NUFIP2, NUMA1, NUP153, NUP155, NUP205, NUP210, NUP37, NUP50, NUP88, NUSAP1, NXF1, OGT, OLA1,
ORC2, ORC3, OTUD4, OXSR1, P4HB, PA2G4, PABPC1, PABPC4, PABPN1, PACS1, PAFAH1B2, PAICS, PAIP2, PAK1, PAK4, PAPOLA, PARP1, PARP4, PARVA, PARVB, PATL1, PAXIP1, PBRM1, PBXIP1, PCBD1,
PCBP1, PCBP2, PCF11, PCM1, PCMT1, PCMTD2, PCNA, PDAP1, PDCD10, PDCD5, PDCD6, PDCD6IP, PDCD7, PDF, PDHB, PDIA3, PDIA4, PDIA6, PDLIM5, PDLIM7, PDPK1, PDXK, PEBP1, PECR, PEG10,
PEG3, PELP1, PES1, PFKL, PFKM, PFKP, PFN1, PFN2, PGAM5, PGD, PGK1, PHB1, PHB2, PHF5A, PHGDH, PI4KA, PICALM, PIGK, PIK3R4, PIM1, PIMREG, PIP4K2A, PKM, PKN1, PKN2,
PKP1, PKP3, PLAA, PLCD3, PLEC, PLK1, PLOD1, PLOD3, PLRG1, PML, PNN, PNO1, PNPLA6, POFUT2, POGZ, POLD1, POLD2, POLD3, POLDIP3, POLE, POLR1A, POLR1C, POLR1G, POLR2A, POLR2B,
POLR2C, POLR2E, POLR2H, POLR2I, POLR3A, POLR3C, POLRMT, POP1, POP4, POP5, PPA1, PPIA, PPID, PPIH, PPIL4, PPL, PPM1G, PPP1CA, PPP1CC, PPP1R10, PPP1R16A, PPP2CA, PPP2R1A, PPP2R1B, PPP2R2B,
PPP3CB, PRDX1, PRDX2, PRDX3, PRDX4, PRDX6, PRH2, PRKAA1, PRKAA2, PRKAB1, PRKAB2, PRKACA, PRKAG1, PRKAG2, PRKCA, PRKCB, PRKCD, PRKCI, PRKCSH, PRKCZ, PRKDC, PRMT1, PRMT5, PRP4K, PRPF19,
PRPF3, PRPF31, PRPF38B, PRPF4, PRPF40A, PRPF6, PRPF8, PRPH, PRPS2, PRRC2A, PRRC2C, PSMA2, PSMA3, PSMA4, PSMA5, PSMA6, PSMA7, PSMB1, PSMB2, PSMB3, PSMB4, PSMB5, PSMC1, PSMC2, PSMC3,
PSMC4, PSMC5, PSMC6, PSMD1, PSMD11, PSMD12, PSMD13, PSMD2, PSMD3, PSMD4, PSME3, PSMG1, PSMG2, PSPC1, PTBP1, PTBP2, PTBP3, PTCD1, PTCD3, PTGES3, PTK2B, PUM1, PUM2, PUM3, PURA,
PUS1, PUS7, PUS7L, PWP1, PYGL, QARS, QKI, RAB10, RAB11B, RAB11FIP5, RAB35, RAB3GAP2, RAB5C, RAB7A, RAC1, RACGAP1, RACK1, RAD18, RAD21, RAD50, RAE1, RALY, RAMAC, RAN, RANBP2,
RANBP6, RANGAP1, RAP1B, RAP1GDS1, RAP2B, RARS1, RARS2, RASAL3, RASSF5, RAVER1, RB1CC1, RBBP4, RBBP5, RBBP7, RBM10, RBM12, RBM14, RBM15, RBM17, RBM19, RBM22, RBM26, RBM27, RBM28, RBM3,
RBM34, RBM39, RBM4, RBM42, RBM45, RBM4B, RBMS1, RBMX, RBMXL2, RCBTB1, RCC1, RCC2, RCN2, RCOR1, RECQL, RFC1, RFC2, RFC3, RFC4, RFC5, RIF1, RING1, RIOK1, RNASEH1, RNF2,
RNH1, RNMT, RNPC3, RNPS1, RO60, ROCK2, RPA1, RPA2, RPF2, RPL10, RPL10A, RPL10L, RPL11, RPL12, RPL13, RPL13A, RPL14, RPL15, RPL17, RPL18, RPL18A, RPL19, RPL21, RPL22, RPL23,
RPL23A, RPL24, RPL26, RPL26L1, RPL27, RPL27A, RPL28, RPL29, RPL3, RPL30, RPL31, RPL32, RPL34, RPL35, RPL35A, RPL36, RPL36A, RPL37, RPL37A, RPL38, RPL4, RPL5, RPL6, RPL7, RPL7A,
RPL7L1, RPL8, RPLP0, RPLP1, RPLP2, RPN1, RPN2, RPP30, RPP38, RPS10, RPS11, RPS12, RPS13, RPS14, RPS15, RPS15A, RPS16, RPS17, RPS18, RPS19, RPS2, RPS20, RPS21, RPS23, RPS24,
RPS25, RPS26, RPS27, RPS28, RPS29, RPS3, RPS3A, RPS4X, RPS4Y2, RPS5, RPS6, RPS6KA1, RPS6KA3, RPS6KA4, RPS6KA6, RPS6KB2, RPS7, RPS8, RPS9, RPSA, RPTN, RRBP1, RRP1, RRP12, RRP36,
RRS1, RSL1D1, RSU1, RTCA, RTCB, RTRAF, RUVBL1, RUVBL2, RXRB, S100A10, S100A8, S100A9, SACK1D, SACK1H, SACS, SAFB, SAFB2, SAP30BP, SAR1A, SARS2, SART1, SCAF11, SCN3A, SCRIB, SCYL2,
SDAD1, SDHA, SDHB, SEC16A, SEC22B, SEC23A, SEC23B, SEC24A, SEC24B, SEC24C, SEC31B, SEC61B, SEH1L, SEPTIN2, SEPTIN7, SEPTIN9, SERBP1, SERPINB12, SERPINB3, SERPINH1, SET, SETX, SF1, SF3A1, SF3A2,
SF3A3, SF3B1, SF3B2, SF3B3, SF3B4, SF3B5, SFPQ, SGPL1, SHMT2, SHOC2, SHROOM3, SIAH1, SIK2, SIK3, SIPA1, SIRT7, SLC1A3, SLC25A1, SLC25A10, SLC25A3, SLC25A5, SLC25A6, SLC27A2, SLC3A2, SLIRP,
SLK, SLTM, SMAP2, SMARCA2, SMARCA4, SMARCA5, SMARCAD1, SMARCAL1, SMARCB1, SMARCC1, SMARCC2, SMARCD1, SMARCE1, SMC1A, SMC2, SMC3, SMC4, SMCHD1, SMN2, SMU1, SMURF2, SNAP23, SND1, SNRNP200, SNRNP27,
SNRNP40, SNRNP48, SNRNP70, SNRPA, SNRPA1, SNRPB, SNRPB2, SNRPC, SNRPD1, SNRPD2, SNRPD3, SNRPE, SNRPF, SNRPG, SNU13, SNUPN, SNW1, SON, SOX15, SPATS2L, SPR, SPTAN1, SPTBN1, SQSTM1, SREK1,
SRI, SRP14, SRP19, SRP54, SRP68, SRP72, SRP9, SRPK1, SRPRB, SRRM1, SRRM2, SRRT, SRSF1, SRSF10, SRSF11, SRSF2, SRSF3, SRSF4, SRSF5, SRSF6, SRSF7, SRSF9, SSB, SSBP1, SSR4,
ST13, STAG1, STAU1, STBD1, STIP1, STK10, STK3, STK33, STK4, STOM, STON2, STRAP, STRBP, STX4, STXBP3, SUB1, SUGP2, SUGT1, SUMO2, SUMO3, SUPT16H, SUPT4H1, SUPT5H, SUPV3L1, SURF4,
SYK, SYMPK, SYNCRIP, SYNE1, TADA2A, TAF12, TAF15, TAF9, TANK, TAOK1, TARDBP, TARS1, TARS2, TBC1D15, TBC1D2B, TBK1, TBKBP1, TBL1XR1, TBL2, TCF20, TCP1, TEFM, TENT4A, TEX10, TEX15,
TFAM, TFB2M, TFG, TFPI, TFRC, TGM1, TGM2, TGM3, THOC1, THOC2, THOC6, THRAP3, THUMPD1, TIA1, TIAL1, TIMM50, TJP1, TJP2, TK1, TKT, TLN1, TMC1, TMED10, TMED2, TMED9,
TMEM160, TMEM214, TMEM33, TMPO, TMTC2, TNIK, TNK1, TNK2, TNPO1, TNRC6B, TOP1, TOX4, TP53, TP53BP1, TPI1, TPM3, TPR, TRA2A, TRA2B, TRAP1, TRIM21, TRIM25, TRIM27, TRIM28, TRIM29,
TRIM33, TRIM45, TRIP12, TRIP13, TRMT112, TRMT2A, TRMT6, TRMT61A, TRMT61B, TRUB1, TSG101, TSLIG2, TSLIG3A, TSLIG3B, TSN, TSR1, TSR2, TTBK2, TTC9C, TTK, TTLL12, TTN, TUBA1B, TUBA1C, TUBA3E,
TUBA4A, TUBB, TUBB1, TUBB2A, TUBB3, TUBB4B, TUBB6, TUBG1, TUBGCP2, TUBGCP3, TUFM, TUT4, TWF1, TXN, U2AF1, U2AF2, U2SURP, UBA5, UBA52, UBAP2L, UBC, UBE2L3, UBE2M, UBE2N, UBE2Q1,
UBL4A, UCHL5, UFL1, UGP2, UHRF1, ULK3, UNC45A, UNC80, UPF1, UPF2, USP10, USP15, USP39, USP47, USP48, USP7, USP9X, UTP14A, UTP23, UTP3, UTRN, VAPA, VASP, VCL, VCP,
VIM, VIPAS39, VPS26A, VPS28, VPS29, VPS33B, VPS35, VRK1, VSIG8, WAPL, WBP2, WDFY3, WDR18, WDR33, WDR5, WDR6, WDR62, WDR77, WIZ, XAB2, XIRP1, XPC, XPO1, XPO6, XRCC1,
XRCC5, XRCC6, XRN2, YAE1, YARS2, YBEY, YBX1, YBX3, YES1, YLPM1, YTHDC2, YTHDF2, YTHDF3, YWHAB, YWHAE, YWHAG, YWHAH, YWHAQ, YWHAZ, YY1, ZC3H15, ZC3H4, ZC3HAV1, ZC3HAV1L, ZCCHC3,
ZCCHC8, ZFP91, ZMAT5, ZMYM3, ZNF326, ZNF510, ZNF638, ZNF787, ZRANB2, ZW10, ZYX

Link: http://www.ncbi.nlm.nih.gov/gene/22827
